ribosomal protein import into nucleus (GO:0006610)
Drosophila melanogaster, FlyEnrichr library GO Biological Process GeneRIF

Set type: genes linked to the term through PubMed papers that mention both

Genes (13):
- nonA (no on or off transient A)
- RpL22 (Ribosomal protein L22)
- mael (maelstrom)
- eIF4A (eukaryotic translation initiation factor 4A)
- Loxl1 (Lysyl oxidase-like 1)
- Ns2 (Nucleostemin 2)
- 34884
- AGO3 (Argonaute 3)
- Loxl2 (Lysyl oxidase-like 2)
- btz (barentsz)
- aub (aubergine)
- RpL22-like (Ribosomal protein L22-like)
- Ranbp21 (Ranbp21)
